GO term: isoleucine transmembrane transport
Species: Candida albicans SC5314
Database: Gene Ontology annotations
Description: The directed movement of isoleucine across a membrane by means of some agent such as a transporter or a pore.
Identifier: GO:1903714
Parent terms: is a amino acid transmembrane transport; is a isoleucine transport; is a carboxylic acid transmembrane transport
Aspect: biological process
Evidence codes: IEA electronic annotation

Genes annotated directly (1):
- CAALFM_C403700WA (uncharacterized protein): acts upstream of or within, IEA
